Organism: Homo sapiens
Source: Harmonizome dataset GeneRIF Biological Term Annotations
Set type: biological term
Association: gene-biological term associations from literature-supported statements describing functions of genes
Measurement: association by literature curation

Genes (8):
MIR302A, GLI1, NANOG, CXCR4, AKT1, SHH, NEWENTRY, MIR367

Gene set: mir302367
